Takes insulin 6153 3
Homo sapiens, Enrichr library UK Biobank GWAS v1

Set type: genes mapped to variants associated with a trait
Resource: https://www.ukbiobank.ac.uk/tag/gwas/

Genes (12):
H4C13, HLA-DQB1, IER3, INS, MAS1L, PDSS2, PRRC2A, PRRT1, PTPN22, TRIM10, TRIM27, ZBTB9
